WP712 Estrogen signaling pathway
Homo sapiens, miEAA, miRWalk Pathways mature

microRNAs (114):
hsa-miR-302c-3p hsa-miR-331-3p hsa-miR-181b-5p hsa-miR-143-3p hsa-miR-296-5p hsa-miR-18a-3p hsa-miR-302a-3p hsa-miR-203a-3p hsa-miR-378a-5p hsa-miR-744-5p hsa-miR-497-5p hsa-miR-148a-3p hsa-miR-124-3p hsa-miR-206 hsa-miR-589-3p hsa-miR-335-5p hsa-miR-139-5p hsa-miR-302b-3p hsa-miR-153-3p hsa-miR-103a-3p hsa-miR-451a hsa-miR-28-5p hsa-miR-1-3p hsa-miR-125b-5p hsa-miR-24-3p
hsa-miR-34a-5p hsa-miR-18b-5p hsa-miR-218-5p hsa-miR-324-3p hsa-miR-215-5p hsa-miR-24-2-5p hsa-miR-146b-5p hsa-miR-136-5p hsa-miR-320b hsa-miR-19a-3p hsa-miR-186-5p hsa-miR-146a-5p hsa-miR-181d-5p hsa-miR-99b-5p hsa-miR-26b-5p hsa-miR-630 hsa-miR-106a-5p hsa-miR-20a-5p hsa-miR-424-5p hsa-miR-196b-5p hsa-miR-30c-5p hsa-miR-30a-5p hsa-miR-185-5p hsa-miR-200b-3p hsa-miR-195-5p
hsa-miR-221-3p hsa-miR-365a-3p hsa-miR-182-5p hsa-miR-101-3p hsa-miR-17-5p hsa-miR-27a-3p hsa-let-7b-5p hsa-miR-302d-3p hsa-miR-133a-3p hsa-miR-375-3p hsa-miR-29c-3p hsa-miR-128-3p hsa-miR-29b-3p hsa-miR-193b-3p hsa-miR-210-3p hsa-miR-9-5p hsa-miR-93-3p hsa-miR-19b-3p hsa-miR-155-5p hsa-miR-222-3p hsa-miR-769-5p hsa-miR-34c-5p hsa-miR-22-3p hsa-miR-27b-3p hsa-miR-130a-3p
hsa-miR-191-5p hsa-miR-149-5p hsa-miR-92a-3p hsa-miR-34b-5p hsa-miR-20b-5p hsa-miR-15b-5p hsa-miR-122-5p hsa-let-7a-5p hsa-miR-96-5p hsa-miR-15a-5p hsa-miR-26a-5p hsa-miR-29a-3p hsa-miR-199a-3p hsa-miR-34b-3p hsa-miR-766-3p hsa-miR-429 hsa-miR-192-5p hsa-miR-181a-5p hsa-miR-92b-3p hsa-miR-18a-5p hsa-let-7f-5p hsa-miR-106b-5p hsa-miR-125a-5p hsa-miR-16-5p hsa-miR-615-3p
hsa-miR-625-5p hsa-miR-93-5p hsa-miR-200a-3p hsa-miR-181c-5p hsa-miR-204-5p hsa-miR-21-5p hsa-miR-149-3p hsa-miR-7-5p hsa-miR-342-3p hsa-miR-200c-3p hsa-miR-148b-3p hsa-miR-141-3p hsa-miR-449a hsa-miR-320a-3p
